CSNK2B
Homo sapiens, Harmonizome dataset PhosphoSitePlus Substrates of Kinases

casein kinase 2, beta polypeptide. This gene encodes the beta subunit of casein kinase II, a ubiquitous protein kinase which regulates metabolic pathways, signal transduction, transcription, translation, and replication. The enzyme is composed of three subunits, alpha, alpha prime and beta, which form a tetrameric holoenzyme. The alpha and alpha prime subunits are catalytic, while the beta subunit serves regulatory functions. The enzyme localizes to the endoplasmic reticulum and the Golgi apparatus. Two transcript variants encoding different isoforms have been found for this gene. [provided by RefSeq, Sep 2013] (NCBI Entrez Gene Database, 1460)

Link: http://www.ncbi.nlm.nih.gov/gene/1460
Set type: kinase
Association: substrate-kinase associations from low-throughput or high-throughput phosphoproteomics data
Measurement: association by data aggregation

Genes (2):
- SNAI1 (snail family transcriptional repressor 1)
- SORT1 (sortilin 1)
